GO term: positive regulation of glomerular metanephric mesangial cell proliferation
Species: Bos taurus
Database: Gene Ontology annotations
Description: Any process that increases the frequency, rate or extent of metanephric glomerular mesangial cell proliferation.
Identifier: GO:0072303
Parent terms: is a positive regulation of glomerular mesangial cell proliferation; is a regulation of metanephric glomerular mesangial cell proliferation
Regulates: positively regulates metanephric glomerular mesangial cell proliferation involved in metanephros development
Aspect: biological process
Evidence codes: ISS sequence or structural similarity

Genes annotated directly (1):
- EGR1 (early growth response 1): involved in, ISS
